Organism: Homo sapiens
Source: DisGeNET, all sources
Class: Experimental Model of Disease

Score 0.3 or more (774):
ADM, ANXA1, FAS, CA3, CD38, COL1A1, COL1A2, COL6A2, CPS1, CCN2, DDC, GHR, GPT, GSN, HMOX1, IGF1, IL1B, IL10, ITGB6, JAK2, LEP, LGALS3, SMAD4, MMP13, NOS2,
NOS3, OTC, PDGFRA, PDGFRB, ENPP2, ABCB1, PLA2G4A, PLAT, PLAU, CCL2, SPARC, TGFB1, TGFBR2, THBD, TIMP1, TLR4, TNF, VWF, CASP12, A2M, AADAC, ABAT, ACAT1, ACHE, ACP5,
ACTA2, ACTN1, ADA, ADD3, PLIN2, ADH4, ADORA2A, ADORA3, ADRA1B, AFM, AFP, AGL, AGT, AIF1, ALB, ALDH1A1, ALDH2, ALDH1B1, AKR1B1, SLC25A4, ANXA2, ANXA3, ANXA4, ANXA5, APAF1,
BIRC3, APOA4, APOBEC1, APP, AQP7, ARHGDIB, ARRB2, ASAH1, ASNS, ATF3, FXYD2, AXL, BCR, BDH1, BGN, BLVRA, BMP7, TSPO, C1QA, C1QB, C1QC, C5AR1, C7, C8G, FMNL1,
CAMK2D, CAPG, CASP1, CASP4, CASP7, CAV1, SERPINA6, SERPINH1, CCNA2, CCNG1, CD5L, CD7, CD86, CD36, CD48, CD53, CD63, CD68, CD74, CDK1, CDH5, CDKN1A, CDKN3, CDO1, CEBPD,
CIDEA, AP3S1, CLIC1, CLIC2, ABCC2, CNP, CNR1, COL3A1, COL4A1, COL4A2, COL5A1, COL5A2, COL6A1, COL12A1, KLF6, MAP3K8, CRY1, CRYAB, CSF1R, CSF3, CTSE, CTSS, CTSZ, CXADR, CYBA,
CYBB, CYP1A2, CYP17A1, CYP26A1, DAO, AKR1C1, CFD, DIO1, DPYS, DUSP6, ECT2, S1PR1, EDN1, EGF, CELA1, EMP1, ADGRE1, ENPEP, EPB41L2, ERN1, EXTL1, F2R, FABP2, FABP7, ACSL1,
FAT1, FBN1, FCER1G, FCGR1A, FCGR3A, FCN1, FGF2, FGR, FHL1, FHL2, FKBP1A, FLI1, FLNA, FMO1, FOLR2, FOS, FYN, G6PC1, SLC37A4, GALC, GBP2, GC, GCHFR, GCK, GCNT1,
GFRA1, GH1, GJA1, GJA4, GK, GLS, GNAI2, GNGT2, GOT1, GRN, CXCL1, GSTA2, GSTA3, GSTM1, GZMA, HAGH, HAL, HCK, HELLS, NCKAP1L, HGF, NRG1, HIP1, HMGCR, FOXA2,
HOXA3, HPCAL1, AGFG1, HSD17B2, ICAM2, IRF8, ID2, ID4, IFI35, IFNA1, IFNA2, IFNG, IFNGR1, IFRD1, IGF2R, IGFALS, IGFBP1, IGFBP2, IGFBP3, IGFBP7, IL2RB, IL2RG, IL7R, IL18, ILK,
INHBC, CXCL10, INS, INPP5D, INPPL1, ISG20, ITGA2B, ITGAL, ITGB1, ITGB2, ITGB3, IVD, KCNJ8, KNG1, KRT8, KRT18, KRT19, KTN1, LBP, LCN2, LCP1, LCP2, LDHB, LGALS1, LGALS2,
LIMK2, LMO2, LOX, LOXL2, LPL, LTA4H, LTB, LTBP1, LUM, EPCAM, SMAD2, MDH1, MEOX2, MFAP4, MGAT5, MGMT, MGP, CXCL9, MKI67, MME, MMP1, MMP2, MMP8, MMP9, MMP15,
MSN, MT1A, MT2A, MYO1F, MYC, MYO1C, MYO5A, MYOC, NFE2L2, NFKBIA, NFKBIE, NID1, NQO2, NPAS2, YBX1, NT5E, OAT, OSM, PC, PCK1, PCK2, PDGFA, CFP, PFKP, PFN1,
SERPINA4, SERPINB9, PKD2, PKLR, PLG, PLEK, PLOD2, PLSCR1, PLTP, POMC, PPP1R3C, SRGN, PRKCB, PRKCD, PRLR, PRNP, PRODH, LGMN, PSMB8, PSMB9, PSMB10, PSME2, PTAFR, PTGER2, PTGS1,
PTGS2, PTN, PTPN1, PTPRC, PTPRD, PTPRO, NECTIN2, PYCR1, RAC2, RARRES1, RBL2, RBM3, RCN1, RCN2, RELA, RGS2, RGS3, RGS10, RIT1, RNASE4, RNASEL, ROBO2, S100A6, S100A9, S100A10,
S100A11, CCL5, CXCL12, SELENOP, SELENOW, SGCB, SLA, SLC7A1, SLC10A1, SLC17A1, SLC20A1, SMARCC1, SOAT1, SOX4, SPTAN1, SRD5A1, SRI, SREBF1, ST14, SULT1E1, STK10, SULT2A1, ADAM17, TAP2, SERPINA7,
TCF4, TCF20, TGFB3, TIAL1, TIMP2, TSPAN8, TPM1, TPM3, TPM4, TYROBP, UGCG, VASP, VAV1, VEGFA, EZR, VIM, VIPR1, TRPV1, WIPF1, XPNPEP2, YWHAG, YWHAZ, ZFP37, LAPTM5, PXDN,
REEP5, TFPI2, TUSC3, GPR68, DYSF, ACOX2, FZD8, TAGLN2, BBOX1, NR0B2, RECK, ATRN, RGS5, ENC1, IKBKG, IFITM1, KMO, PLPP2, HSD17B6, AKR1C3, SOCS1, SLC4A4, SNAP23, SIGLEC5, TRIM24,
CES2, LIN7A, IQGAP1, SOCS2, GGH, TSC22D1, AP1S2, SKAP2, KYNU, NAT8, PSTPIP1, RGN, MTMR7, NMI, CCNB2, TMSB10, LRRFIP1, LRAT, DHRS3, CD83, NREP, PTER, CD163, B4GALT5, SNAP29,
ADIPOQ, SLC22A8, LPXN, LY86, RPH3AL, GMFG, NCOR2, ABCG1, GNA14, ZFYVE16, ZEB2, RABGAP1L, MVP, SLC23A1, GNPDA1, ABCC5, IL18BP, ARPC1B, SGK2, FRY, SLC25A13, LHFPL6, PLIN3, SLC17A2, IGSF6,
RAMP1, NDRG1, MYL9, CPQ, WFDC2, GPNMB, CRTAP, UBD, PROCR, SLC19A2, CXCL13, SMC2, HEXIM1, IGF2BP3, CELF2, NEK6, ALDH1L1, FTCD, HPSE, FGL2, TRAFD1, RAB40B, CLP1, RAB32, SDS,
GLIPR1, RAB31, FSTL1, INMT, PRAF2, SP140, SYNRG, NID2, TFEC, CHSY1, R3HDM2, ABLIM3, PDZRN3, SMC5, TBC1D9, KANK1, BICD2, U2SURP, COTL1, SIRT1, RHOQ, GCAT, CES3, ACOT9, AMACR,
LY96, CEMIP2, SLC39A6, TNFAIP8, NOCT, TMEM184B, PAMR1, OLFML2B, TKFC, NSMF, APPL1, TES, FBXO9, PTPN18, NUPR1, NBEA, STAU2, B9D1, GLS2, HPGDS, RAB30, ANGPTL3, THYN1, LGALSL, PYCARD,
OSGIN1, DPP7, SLC25A24, TAX1BP3, G0S2, NOX4, CLEC4A, INSIG2, AADAT, HAO2, DCXR, CKLF, ZDHHC2, SLC15A3, ARMCX1, GASK1B, PLAC8, TNFRSF12A, SNX7, CSAD, ATP6V1D, GULP1, ISYNA1, CYRIB, DHRS7,
ERAP1, RAB8B, TM6SF1, FXYD6, FXYD5, HAO1, SASH3, PRR13, SPIN2A, OTULINL, ZDHHC13, APBB1IP, CROT, ASPN, TOR4A, PALMD, DRAM1, DHTKD1, NAGK, DOCK10, CSGALNACT1, GLT8D1, TMEM165, DBNDD2, CTTNBP2NL,
NPDC1, CDC42SE1, PMEPA1, OLFML3, PRTFDC1, ACKR3, RSRP1, PLSCR2, APMAP, RTN4, SLC44A2, ATP10D, NDRG2, PLEKHH1, ZBTB4, GPAM, MAGEE1, TRIB3, CXCL16, PLEKHB1, PRODH2, MID1IP1, SENP2, ELOVL5, SLC22A23,
SRR, SMOC1, SMOC2, TMBIM1, VSIR, SLC39A8, DUS1L, ABCG5, ABCG8, NFKBIZ, ARHGAP9, AKTIP, RMND5B, CERK, AEN, AIDA, TRAK2, OTUB2, MIS12, AHNAK, TMEM43, PPP1R3B, STEAP4, ACBD4, SHCBP1,
NIPAL2, WLS, MINDY3, SEMA6D, RNF39, CD276, DUSP16, COLEC12, VOPP1, CYRIA, PLA2G12A, LBH, UNC93B1, FAHD1, SH3BGRL3, RTP3, YPEL3, INHBE, MRO, RASSF4, NLRC5, CYSTM1, HOPX, MAP1LC3A, TUBB6,
FAM167B, CNDP1, DOCK7, SLAMF9, BMF, STARD13, CCDC126, IL33, XTBD1, DEPDC7, MYADM, RCSD1, SPSB4, COQ10A, SDR42E1, RDH13, L3HYPDH, SLC46A1, TMEM106A, CYGB, GBP4, ARL11, PLD4, JDP2, LRRC28,
HYKK, CMTM3, SEZ6, SLC43A2, MOB3A, ARL8A, CD200R1, FAM43A, NUDT16, EMB, ADHFE1, PTRH1, SELENOM, TTC36, SAMD11, HJV, RMDN2, SHISA3, TMEM65, RDH10, PRUNE2, ALDH1L2, CLEC4F, PPP1R18, ANO6,
DIPK2A, UNC5CL, CNPY4, STAC3, SLC25A30, ARHGAP30, NAP1L5, BLOC1S2, PRTG, METRNL, EEIG2, LURAP1L, TRIM59, EIF4E3, PAQR9, FAM89A, NRROS, MALAT1, IYD, PTRHD1, GPX8, RELL1, TSTD3P, CD24

Score 0.1 to 0.3 (96):
SERPINA3, ADH1C, ADRB1, ADRB2, ADRB3, GRK2, AGTR1, ANGPT1, ANGPT2, BIRC5, APOA1, ARG1, ARG2, RHOA, ASS1, B2M, BAK1, BCL2, BCL2A1, BMP4, CA5A, ENTPD2, CDK2, CDK4, CRP,
CYP3A7, CYP2D6, CYP3A5, CYP7A1, DAG1, DBH, ECE1, F5, FGG, FN1, MTOR, GSTA4, HLA-DMA, HLA-DMB, HLA-DQA1, HLA-DRA, HLA-DRB1, HLA-F, HP, HTR2B, IDUA, IFI16, IGF1R, IL6, LEPR,
SMAD1, MAS1, MET, MIF, MMP3, MT-CYB, OGG1, PRKN, PGF, PPARG, MAPK1, MAPK3, PROS1, RELN, PTK2, CCL7, SELP, SKIL, SLC12A3, SPP1, TERT, TF, TGFBR1, TH, THPO,
TLR2, PDXK, PEA15, CCN4, SELENBP1, MFN2, NR1H4, RIDA, RAMP2, BKGD, NHSL3, ACE2, OR51E2, C1orf21, FMNL2, TMEM178A, SLC66A3, C1orf210, C3orf70, CD200R1L, ZNF705A

Disease: Liver Cirrhosis, Experimental
UMLS: C0023893
